Organism: Canis lupus familiaris
Source: Gene Ontology annotations
Aspect: biological process
Evidence codes: IEA electronic annotation

Genes annotated directly (1):
- EMILIN1 (elastin microfibril interfacer 1): involved in, IEA

Further genes annotated to more specific terms (2):
MIF, C5

GO term: negative regulation of macrophage migration
Any process that stops, prevents or reduces the frequency, rate or extent of macrophage migration.
Identifier: GO:1905522
Synonyms: down regulation of macrophage migration; down-regulation of macrophage migration; downregulation of macrophage migration
Parent terms: is a negative regulation of mononuclear cell migration; is a regulation of macrophage migration
Regulates: negatively regulates macrophage migration
Child terms with annotated genes: negative regulation of macrophage chemotaxis (2)
